Gene list: Dendritic Cell, human - Bone Marrow
Species: Homo sapiens
Database: Enrichr library HuBMAP ASCTplusB augmented 2022
Set type: marker genes of a cell type
Resource: https://hubmapconsortium.github.io/ccf-asct-reporter/

Genes (105):
ACP3, ADAP2, ADGRE1, ADGRG3, ALOX5, ANKRD22, APOBR, AQP9, ARG1, ASGR2, BPI, C3AR1, C5AR1, CCR1, CD101, CD14, CD163, CD1C, CD1D, CD300E, CD300LB, CD36, CD86, CD93, CFP,
CLEC10A, CLEC12A, CLEC1B, CLEC4A, CLEC4D, CLEC4E, CR1, CSF1R, CSTA, CTSH, CYBB, DOK2, F5, FCER1A, FCER1G, FCGR1A, FCGR1BP, FCGR2C, FCGR3A, FCN1, FGL2, FGR, FPR1, FPR2, FYB1,
GIMAP4, GLT1D1, GPBAR1, GPR65, GPR84, HCK, HK3, HP, IL10RA, IL1RN, IPCEF1, ITGAM, ITGAX, KCNQ1, LILRA1, LILRA6, LILRB2, LILRB3, LRRC25, LYZ, MCEMP1, MNDA, MPEG1, MS4A4A, MS4A6A,
NCF1B, NCF1C, NCF2, NFAM1, NLRC4, NOD2, P2RY13, PILRA, PLBD1, PROK2, RETN, S100A12, S100A8, S100A9, S100P, SERPINA1, SIGLEC16, SIGLEC5, SIGLEC7, SIGLEC9, SIRPB1, SIRPB2, STX11, TLDC2, TLR2,
TLR5, TLR8, TREM1, TYROBP, VSIG4
